# adult pigmentation variant

Organism: Caenorhabditis elegans
Source: WormBase phenotype annotations

Adult animals exhibit variations in the accumulation or expression of biochromes or any other substances that alter its transparency/translucency compared to control animals.

Genes whose perturbation gives this phenotype (4):
- gld-3 (Defective in germ line development protein 3): (RNAi) WBPaper00005599
- tftc-3 (TPR_REGION domain-containing protein): (RNAi) WBPaper00005599
- rtcb-1 (RNA-splicing ligase RtcB homolog): (RNAi) WBPaper00005599
- K12D12.5 (RNase H domain-containing protein): (RNAi) WBPaper00005599

Further genes annotated to more specific terms (2):
clk-2, cls-1

Identifier: WBPhenotype:0000346
Parent terms: is a developmental pigmentation variant
Child terms with annotated genes: pale adult (2)
